GO term: renal inner medulla development
Species: Homo sapiens
Database: Gene Ontology annotations
Description: The process whose specific outcome is the progression of the renal inner medulla over time, from its formation to the mature structure. The renal inner medulla is unique to mammalian kidneys and is the innermost region of the mammalian kidney.
Identifier: GO:0072053
Synonyms: inner renal medulla development
Parent terms: is a animal gross anatomical part developmental process; part of kidney development
Aspect: biological process
Evidence codes: ISS sequence or structural similarity

Genes annotated directly (1):
- WNT7B (Wnt family member 7B): involved in, ISS
